GO term: intramolecular oxidoreductase activity, transposing C=C bonds
Species: Rattus norvegicus
Database: Gene Ontology annotations
Description: Catalysis of an oxidation-reduction (redox) reaction in which the hydrogen donor and acceptor are the same molecule, one or more carbon-carbon double bonds in the molecule are rearranged, and no oxidized product appears.
Identifier: GO:0016863
Synonyms: intramolecular isomerase activity, transposing C=C bonds
Parent terms: is a intramolecular oxidoreductase activity
Child terms with annotated genes: C-8 sterol isomerase activity (1); delta(3)-delta(2)-enoyl-CoA isomerase activity (4); dopachrome isomerase activity (4); isopentenyl-diphosphate delta-isomerase activity (14); steroid Delta-isomerase activity (6); cholestenol delta-isomerase activity (2); delta(3,5)-delta(2,4)-dienoyl-CoA isomerase activity (1)
Aspect: molecular function
Evidence codes: IDA direct assay; IEA electronic annotation; ISO sequence orthology

Genes annotated directly (4):
- Ebp (EBP, cholestenol delta-isomerase): enables, IEA; ISO
- Eci1 (enoyl-CoA delta isomerase 1): enables, IDA PMID:11781327
- Eci2 (enoyl-CoA delta isomerase 2): enables, IDA PMID:11781327
- Ehhadh (enoyl-CoA hydratase and 3-hydroxyacyl CoA dehydrogenase): enables, IDA PMID:11781327

Further genes annotated to more specific terms (26):
- Mif (macrophage migration inhibitory factor)
- LOC102551575 (isopentenyl-diphosphate delta-isomerase 2-like)
- LOC134482635 (isopentenyl-diphosphate delta-isomerase 2-like)
- Hsd3b1 (hydroxy-delta-5-steroid dehydrogenase, 3 beta- and steroid delta-isomerase 1)
- Hsd3b3 (hydroxy-delta-5-steroid dehydrogenase, 3 beta- and steroid delta-isomerase 3)
- LOC134482631 (isopentenyl-diphosphate delta-isomerase 2-like)
- Ddt (D-dopachrome tautomerase)
- Echs1 (enoyl-CoA hydratase, short chain 1)
- Idi2l3 (isopentenyl-diphosphate delta isomerase 2 like 3)
- Dct (dopachrome tautomerase)
- LOC120097764 (isopentenyl-diphosphate delta-isomerase 2-like)
- Gsta2 (glutathione S-transferase alpha 2)
- LOC102550988 (isopentenyl-diphosphate delta-isomerase 2-like)
- Idi1 (isopentenyl-diphosphate delta isomerase 1)
- LOC134482634 (isopentenyl-diphosphate delta-isomerase 2-like)
- Ebpl (EBP like)
- Ech1 (enoyl-CoA hydratase 1)
- Idi2-ps1 (isopentenyl-diphosphate delta isomerase 2, pseudogene 1)
- Hsd3b2 (hydroxy-delta-5-steroid dehydrogenase, 3 beta- and steroid delta-isomerase 2)
- LOC134484812 (isopentenyl-diphosphate delta-isomerase 2-like)
- LOC134482779 (isopentenyl-diphosphate delta-isomerase 2-like)
- LOC134482866 (isopentenyl-diphosphate delta-isomerase 2-like)
- Gsta1 (glutathione S-transferase alpha 1)
- Mifl2 (macrophage migration inhibitory factor like 2)
- Idi2l2 (isopentenyl-diphosphate delta isomerase 2 like 2)
- Idi2 (isopentenyl-diphosphate delta isomerase 2)
